Organism: Macaca mulatta
Source: Gene Ontology annotations
Aspect: molecular function
Evidence codes: IEA electronic annotation

Genes annotated directly (3):
- MS4A1 (membrane spanning 4-domains A1): enables, IEA
- HRG (histidine rich glycoprotein): enables, IEA
- VWF (von Willebrand factor): enables, IEA

Further genes annotated to more specific terms (13):
LGALS3, JCHAIN, PIP, FCGR2A, AMBP, FCER1G, FCGR1A, FCER2, PIGR, C1QC, FCER1A, UMOD, FCMR

GO term: immunoglobulin binding
Binding to an immunoglobulin.
Identifier: GO:0019865
Parent terms: is a protein-containing complex binding
Child terms with annotated genes: polymeric immunoglobulin binding (2); IgM binding (1); IgA binding (2); IgE binding (4); IgG binding (6)
